# hsa-miR-3684

Organism: Homo sapiens
Source: Harmonizome dataset TargetScan Predicted Conserved microRNA Targets
Set type: microRNA
Association: target gene-microRNA associations predicted using conserved miRNA seed sequences
Measurement: association by computational motif search

Genes (81):
- C1orf21 (chromosome 1 open reading frame 21)
- YWHAG (tyrosine 3-monooxygenase/tryptophan 5-monooxygenase activation protein gamma)
- DLG4 (discs large MAGUK scaffold protein 4)
- ELF1 (E74 like ETS transcription factor 1)
- IQCF2 (IQ motif containing F2)
- BHLHE22 (basic helix-loop-helix family member e22)
- NIPAL2 (NIPA like domain containing 2)
- PHF2 (PHD finger protein 2)
- GNA13 (G protein subunit alpha 13)
- UBE2D2 (ubiquitin conjugating enzyme E2 D2)
- GOLT1B (golgi transport 1B)
- PJA2 (praja ring finger ubiquitin ligase 2)
- HS2ST1 (heparan sulfate 2-O-sulfotransferase 1)
- MSRB3 (methionine sulfoxide reductase B3)
- RBBP4 (RB binding protein 4, chromatin remodeling factor)
- ZNRF3 (zinc and ring finger 3)
- TIAM1 (TIAM Rac1 associated GEF 1)
- ZFX (zinc finger protein X-linked)
- SLC17A7 (solute carrier family 17 member 7)
- GGCX (gamma-glutamyl carboxylase)
- C11orf58 (chromosome 11 open reading frame 58)
- MBNL2 (muscleblind like splicing regulator 2)
- ZIC4 (Zic family zinc finger 4)
- CAPZA2 (capping actin protein of muscle Z-line subunit alpha 2)
- ZC3H7B (zinc finger CCCH-type containing 7B)
- STC1 (stanniocalcin 1)
- MPPED2 (metallophosphoesterase domain containing 2)
- PPP2R1A (protein phosphatase 2 scaffold subunit Aalpha)
- LGALSL (galectin like)
- TCF12 (transcription factor 12)
- SPHK2 (sphingosine kinase 2)
- HSF5 (heat shock transcription factor 5)
- PLEKHM1 (pleckstrin homology and RUN domain containing M1)
- CHD1 (chromodomain helicase DNA binding protein 1)
- CPSF6 (cleavage and polyadenylation specific factor 6)
- NANOS1 (nanos C2HC-type zinc finger 1)
- RALGAPA2 (Ral GTPase activating protein catalytic subunit alpha 2)
- EVI5 (ecotropic viral integration site 5)
- PTPRJ (protein tyrosine phosphatase receptor type J)
- TMEM237 (transmembrane protein 237)
- PALD1 (phosphatase domain containing paladin 1)
- ELL (elongation factor for RNA polymerase II)
- PLA2G3 (phospholipase A2 group III)
- CHRNB2 (cholinergic receptor nicotinic beta 2 subunit)
- S1PR1 (sphingosine-1-phosphate receptor 1)
- C22orf15 (chromosome 22 open reading frame 15)
- DNAJC6 (DnaJ heat shock protein family (Hsp40) member C6)
- ZBTB18 (zinc finger and BTB domain containing 18)
- NR4A3 (nuclear receptor subfamily 4 group A member 3)
- TNRC6B (trinucleotide repeat containing adaptor 6B)
- ASIC1 (acid sensing ion channel subunit 1)
- PUM2 (pumilio RNA binding family member 2)
- HSPA5 (heat shock protein family A (Hsp70) member 5)
- PTBP3 (polypyrimidine tract binding protein 3)
- APOOL (apolipoprotein O like)
- MED13 (mediator complex subunit 13)
- RAVER2 (ribonucleoprotein, PTB binding 2)
- PRPS1 (phosphoribosyl pyrophosphate synthetase 1)
- TACC1 (transforming acidic coiled-coil containing protein 1)
- GALNT6 (polypeptide N-acetylgalactosaminyltransferase 6)
- LHFPL2 (LHFPL tetraspan subfamily member 2)
- TET2 (tet methylcytosine dioxygenase 2)
- FOXP2 (forkhead box P2)
- MAGI1 (membrane associated guanylate kinase, WW and PDZ domain containing 1)
- CCSER2 (coiled-coil serine rich protein 2)
- AGPAT5 (1-acylglycerol-3-phosphate O-acyltransferase 5)
- KCNH2 (potassium voltage-gated channel subfamily H member 2)
- DDX3X (DEAD-box helicase 3 X-linked)
- PRRC2B (proline rich coiled-coil 2B)
- PTGER3 (prostaglandin E receptor 3)
- RICTOR (RPTOR independent companion of MTOR complex 2)
- LIN54 (lin-54 DREAM MuvB core complex component)
- CEP350 (centrosomal protein 350)
- HNRNPA2B1 (heterogeneous nuclear ribonucleoprotein A2/B1)
- MID1 (midline 1)
- NCAN (neurocan)
- ENAH (ENAH actin regulator)
- BCL11A (BCL11 transcription factor A)
- MCL1 (MCL1 apoptosis regulator, BCL2 family member)
- RAB22A (RAB22A, member RAS oncogene family)
- HNRNPA3 (heterogeneous nuclear ribonucleoprotein A3)

Link: http://www.targetscan.org/cgi-bin/targetscan/vert_70/targetscan.cgi?mirg=hsa-miR-3684
